Organism: Danio rerio
Source: Gene Ontology annotations
Aspect: molecular function
Evidence codes: IEA electronic annotation

Genes annotated directly: enables, IEA (4):
- ppp3ca (protein phosphatase 3, catalytic subunit, alpha isozyme)
- ppp3cb (protein phosphatase 3, catalytic subunit, beta isozyme)
- ppp3cca (protein phosphatase 3, catalytic subunit, gamma isozyme, a)
- ppp3ccb (protein phosphatase 3, catalytic subunit, gamma isozyme, b)

GO term: calcium-dependent protein serine/threonine phosphatase activity
Catalysis of the reactions: protein serine phosphate + H2O = protein serine + phosphate; and protein threonine phosphate + H2O = protein threonine + phosphate. These reactions require the presence of calcium ions.
Identifier: GO:0004723
Synonyms: calcium-dependent protein serine/threonine phosphatase, intrinsic catalyst activity
Parent terms: is a protein serine/threonine phosphatase activity
Child terms with annotated genes: calmodulin-dependent protein phosphatase activity (4)
